CDK6
Homo sapiens, miEAA, NPInter precursor

microRNAs (3):
hsa-mir-1303, hsa-mir-181c, hsa-mir-181d
